Organism: Rattus norvegicus
Source: miEAA, GO Annotations indirect mature

microRNAs (1):
- rno-miR-200a-3p

microRNA set: histone methyltransferase binding (GO:1990226)
